Organism: Homo sapiens
Source: Enrichr library MAGNET 2023
Set type: genes differentially expressed in disease samples or models against controls
Resource: https://magnet-winterlab.herokuapp.com/

Genes (233):
ACP5, ACVRL1, ADAMDEC1, ADH1A, AGR2, ALDOB, ANTXR2, AP1B1, APOE, ATF3, ATP1B1, ATP5IF1, B4GALT6, BATF3, BCKDHA, BIRC3, BSPRY, CCDC102A, CCDC88B, CCL17, CCL2, CCL25, CCL8, CCRL2, CD4,
CD40, CD72, CD74, CD83, CDH17, CDHR5, CDX1, CHCHD10, CHKA, CIITA, CISD3, CLDN3, CLDN7, CLEC10A, CLTC, COL1A1, COL4A2, COL6A2, COX5A, CP, CREB3L1, CSRP2, CTSC, CTSH, CXCL16,
CXCL9, CYP27A1, DBNDD2, DEFA3, DES, DMBT1, DNASE1L3, DUSP1, DUSP2, DYNLL2, EBI3, ECM1, EFHD2, EHD4, EID1, EIF4EBP3, ELF3, EPCAM, ETS2, FABP6, FADS1, FBXO7, FCGBP, FGL2, FOSB,
FXYD2, GADD45B, GAS6, GATM, GBP3, GNA11, GNG2, GP1BB, GPA33, GPR162, GPX2, GSG1, GTF2H5, GUCA2A, HAO2, HIC1, HIGD2A, HLX, HMGCS2, HMGN1, HNF4A, HOXB13, HSD11B2, HSP90AA1, HSPA1A,
HSPA1B, HSPA1L, HSPD1, HSPH1, IER3, IGFBP4, IL1B, IL2RG, INSL5, ITLN1, ITM2B, JUNB, KCNJ10, KCNN4, KLC4, KLF5, KMO, KRT18, KRT8, LAD1, LAG3, LGALS2, LGALS4, LOXL3, MAPK13,
MIF, MMP12, MMP13, MMP14, MMP2, MMP7, MMP9, MRPL52, MS4A7, MUC13, MUC2, MYLK, MYO1A, NENF, NEURL3, NFATC2, NFKBIE, NKX2-3, NPL, NR1I3, NTPCR, OAT, P2RX7, PAFAH1B3, PEBP1,
PF4, PFDN5, PHGR1, PIGR, PLA2G2D, PLA2G7, PLBD1, PLTP, POLD4, PPA1, PPP1R1B, PRAP1, PRR15L, PSME1, PTPRF, PYCR3, PYY, RAB25, RCBTB2, RECQL5, REG3G, REG4, RFC2, RNF186, RNF19B,
ROGDI, RPN2, RPP21, RPS29, RUNX3, S100A14, S100A16, SCD5, SFN, SLAMF7, SLAMF8, SLAMF9, SLC38A2, SLC39A5, SLC44A4, SLCO3A1, SNX5, SPECC1L, SPINK4, SPINT1, SPR, SRC, ST6GALNAC6, STAB1, STAP1,
STARD10, STARD8, SUSD1, SYCN, TAGLN, TAX1BP3, TBC1D8, TFF3, TGM3, THBS4, TLR1, TM2D2, TMEM176A, TMEM176B, TMEM229B, TMEM45B, TMEM88, TMT1B, TNF, TNIP3, TPI1, TSC22D1, TSPAN1, TSPAN13, TSPAN33,
TSTD1, UQCR10, VIL1, WFDC2, WNT4, ZFP36, ZG16, ZMYND15

Set: Ileal & Colonic MΦ 7 Lavin Et Al. 2014
